Gene list: Hyperopic Astigmatism
Species: Homo sapiens
Database: Enrichr library GeDiPNet 2023
Set type: genes associated with a disease
Resource: http://gedipnet.bicnirrh.res.in/

Genes (9):
- CHST6 (carbohydrate sulfotransferase 6)
- CTNNB1 (catenin beta 1)
- GATAD2B (GATA zinc finger domain containing 2B)
- GNPTAB (N-acetylglucosamine-1-phosphate transferase subunits alpha and beta)
- GPR143 (G protein-coupled receptor 143)
- PTCH1 (patched 1)
- PURA (purine rich element binding protein A)
- SRCAP (Snf2 related CREBBP activator protein)
- UNC80 (unc-80 subunit of NALCN channel complex)
